Organism: Rattus norvegicus
Source: Gene Ontology annotations
Aspect: biological process
Evidence codes: IDA direct assay; IEA electronic annotation; IMP mutant phenotype; ISO sequence orthology; ISS sequence or structural similarity; TAS traceable author statement

Genes annotated directly (12):
- Bap1 (BRCA1 associated deubiquitinase 1): involved in, ISS; IEA; ISO
- Cyld (CYLD lysine 63 deubiquitinase): acts upstream of or within, ISO | involved in, IEA; ISS; ISO
- Kdf1 (keratinocyte differentiation factor 1): acts upstream of or within, ISO
- Otud3 (OTU deubiquitinase 3): involved in, ISO
- Otud5 (OTU deubiquitinase 5): acts upstream of or within, ISO
- Otud7b (OTU deubiquitinase 7B): acts upstream of or within, ISO
- Uck2 (uridine-cytidine kinase 2): involved in, TAS PMID:10581173
- Usp15 (ubiquitin specific peptidase 15): involved in, IDA PMID:10880343; IEA; ISO
- Usp19 (ubiquitin specific peptidase 19): involved in, IMP PMID:15562254; IEA; ISO
- Usp2 (ubiquitin specific peptidase 2): involved in, IDA PMID:10938131; IMP PMID:23213472; IEA; ISS; 1 more
- Usp7 (ubiquitin specific peptidase 7): involved in, IDA PMID:16328052; IEA; ISS; ISO
- Vcpip1 (valosin containing protein interacting protein 1): involved in, ISS; IEA; ISO

Genes annotated directly: involved in, IEA; ISO (21):
Usp44, Usp20, Usp11, Tnfaip3, G3bp1, Otud6b, Uchl1, Usp36, Usp33, Usp21, Otub2, Usp49, Usp30, Usp27x, Usp37, Usp25, Usp18, Uchl5, Zranb1, Usp9x, Zc3h12a

Genes annotated directly: involved in, IEA (26):
- Atxn3 (ataxin 3)
- Otub1l1 (OTU deubiquitinase, ubiquitin aldehyde binding 1 like 1)
- Otud7a (OTU deubiquitinase 7A)
- Stambpl1 (STAM binding protein-like 1)
- Usp13 (ubiquitin specific peptidase 13)
- Usp14 (ubiquitin specific peptidase 14)
- Usp16 (ubiquitin specific peptidase 16)
- Usp17l (ubiquitin specific peptidase 17 like)
- Usp24 (ubiquitin specific peptidase 24)
- Usp26 (ubiquitin specific peptidase 26)
- Usp29 (ubiquitin specific peptidase 29)
- Usp3 (ubiquitin specific peptidase 3)
- Usp31 (ubiquitin specific peptidase 31)
- Usp32 (ubiquitin specific peptidase 32)
- Usp34 (ubiquitin specific peptidase 34)
- Usp35 (ubiquitin specific peptidase 35)
- Usp38 (ubiquitin specific peptidase 38)
- Usp39 (ubiquitin specific peptidase 39)
- Usp40 (ubiquitin specific peptidase 40)
- Usp43 (ubiquitin specific peptidase 43)
- Usp47 (ubiquitin specific peptidase 47)
- Usp48 (ubiquitin specific peptidase 48)
- Usp5 (ubiquitin specific peptidase 5)
- Usp51 (ubiquitin specific peptidase 51)
- Usp54 (ubiquitin specific peptidase 54)
- Usp9y (ubiquitin specific peptidase 9, Y-linked)

Genes annotated directly: acts upstream of or within, ISO | involved in, IEA; ISO (11):
Josd2 Uchl3 Usp12 Usp12l1 Usp17l8 Usp17la Usp17la2 Usp17lh Usp22 Usp46 Usp8

Genes annotated directly: involved in, IEA; ISS; ISO (6):
- Usp1 (ubiquitin specific peptidase 1)
- Otub1 (OTU deubiquitinase, ubiquitin aldehyde binding 1)
- Usp28 (ubiquitin specific peptidase 28)
- Usp4 (ubiquitin specific peptidase 4)
- Usp42 (ubiquitin specific peptidase 42)
- Usp10 (ubiquitin specific peptidase 10)

Genes annotated directly: acts upstream of or within, ISO | involved in, IEA (4):
- Josd1 (Josephin domain containing 1)
- Stambp (Stam binding protein)
- Usp45 (ubiquitin specific peptidase 45)
- Usp50 (ubiquitin specific peptidase 50)

Shown not to apply (2):
- Otulinl (OTU deubiquitinase with linear linkage specificity like)
- Usp53 (ubiquitin specific peptidase 53): acts upstream of or within, ISO

Further genes annotated to more specific terms (15):
- Abraxas2 (abraxas 2, BRISC complex subunit)
- Otud1 (OTU deubiquitinase 1)
- Otulinl (OTU deubiquitinase with linear linkage specificity like)
- Otulin (OTU deubiquitinase with linear linkage specificity)
- Otud4 (OTU deubiquitinase 4)
- Mindy4 (MINDY lysine 48 deubiquitinase 4)
- Otud6a (OTU deubiquitinase 6A)
- Brcc3dc (BRCA1/BRCA2-containing complex, subunit 3, domain containing)
- Brcc3 (BRCA1/BRCA2-containing complex subunit 3)
- Shmt2 (serine hydroxymethyltransferase 2)
- Psmd14 (proteasome 26S subunit, non-ATPase 14)
- Mindy3 (MINDY lysine 48 deubiquitinase 3)
- Yod1 (YOD1 deubiquitinase)
- Spata2 (spermatogenesis associated 2)
- Mindy4b (MINDY family member 4B)

GO term: protein deubiquitination
The removal of one or more ubiquitin groups from a protein.
Identifier: GO:0016579
Synonyms: deubiquitination; protein deubiquitinylation; protein deubiquitylation
Parent terms: is a protein modification by small protein removal
Child terms with annotated genes: monoubiquitinated protein deubiquitination (9); protein K29-linked deubiquitination (4); protein K11-linked deubiquitination (11); protein K6-linked deubiquitination (3); protein K63-linked deubiquitination (30); protein K48-linked deubiquitination (30); protein deubiquitination involved in ubiquitin-dependent protein catabolic process (4); protein linear deubiquitination (4); protein K27-linked deubiquitination (4); protein K33-linked deubiquitination (4)
